Organism: Caenorhabditis elegans
Source: WormEnrichr library GO Biological Process AutoRIF Predicted zscore
Set type: genes predicted for the term from their co-expression with genes already linked to it

Genes (200):
abi-1 ani-1 apx-1 ari-1.4 atx-3 B0261.7 B0432.8 brf-1 C08F8.3 C16C8.12 C27C12.3 C27D9.1 C32D5.10 C49F5.6 C50B6.3 C50E3.5 C50F2.2 cbd-1 cdc-25.1 cdc-48.1 ced-2 cey-2 cey-3 cgh-1 chin-1
cpb-3 cpg-1 crml-1 cyb-2.1 cyb-2.2 cye-1 cyk-4 D1044.6 daf-18 daz-1 deps-1 dgtr-1 dna-2 dnj-5 dog-1 dscc-1 egg-3 ent-5 era-1 F14H3.5 F19B10.5 F23D12.2 F26G1.1 F31F6.1 F31F6.2
F33E11.3 F41G3.6 F45F2.10 F46B6.5 F48A11.4 F52B5.2 F55A12.5 F56C9.3 F56C9.6 fbxa-170 fem-3 fsn-1 gex-5 gla-3 gld-1 gld-3 gld-4 gldi-5 glp-1 gls-1 gon-14 gon-4 gpd-1 gras-1 gyg-2
H04D03.2 haps-1 hat-1 him-1 hop-1 hpo-40 hrde-1 hsr-9 icp-1 ifet-1 ima-1 ima-2 ing-3 inx-22 isw-1 K09E3.7 K12D12.5 kin-4 lag-1 lat-1 lex-1 lin-54 lotr-1 marc-3 mcm-2
meg-1 meg-2 meg-4 memi-1 memi-2 memi-3 mes-4 mex-1 mex-5 mex-6 mig-5 mip-1 mip-2 mre-11 nasp-2 nefr-1 nemp-1 nos-1 npp-14 npp-7 npp-9 nse-1 num-1 oma-2 oops-1
orc-1 orc-4 par-3 pgap-1 picc-1 pie-1 pig-1 plk-1 pold-1 pos-1 pqn-59 psf-3 ptr-2 puf-11 puf-3 puf-5 puf-6 puf-7 pup-2 R04D3.3 R05H10.3 R119.1 rcor-1 rga-3 rmh-1
rnp-8 rsa-2 samp-1 scc-1 set-14 sgo-1 sin-3 skr-17 smc-4 smc-6 snpc-1.2 spn-4 sqv-5 suds-3 sumv-1 sup-17 sur-2 T07C4.3 T19B4.5 T24D1.2 T24D1.3 tag-266 tbc-2 tbc-20 tbp-1
tcab-1 tdpt-1 tim-1 trcs-2 ubxn-6 unc-59 unc-71 usip-1 W04A8.6 W06B4.1 wago-1 wdr-20 wdr-4 wdr-5.3 wee-1.3 xnd-1 Y119C1A.1 Y24F12A.1 Y43E12A.3 Y50D4C.6 zif-1 ztf-20 ztf-8 zwl-1 zyg-11

Gene set: organelle disassembly (GO:1903008)
